Organism: Mus musculus
Source: TFLink, small- and large-scale evidence

Targets (15):
- Cox20 (cytochrome c oxidase assembly protein 20)
- Gdf5 (growth differentiation factor 5)
- Gm5113 (predicted gene 5113)
- Hsph1 (heat shock 105kDa/110kDa protein 1)
- Laptm4a (lysosomal-associated protein transmembrane 4A)
- Mtf2 (metal response element binding transcription factor 2)
- Rnf44 (ring finger protein 44)
- Rtn4 (reticulon 4)
- Sfpq (splicing factor proline/glutamine rich (polypyrimidine tract binding protein associated))
- Tank (TRAF family member-associated Nf-kappa B activator)
- Tuba1a (tubulin, alpha 1A)
- Wnt4 (WNT family member 4)
- Zfp113 (zinc finger protein 113)
- Zfp146 (zinc finger protein 146)
- Zfp553 (zinc finger protein 553)

Transcription factor: Sox11 (SRY (sex determining region Y)-box 11)
